azurophil granule lumen
Rattus norvegicus, Gene Ontology annotations

The volume enclosed by the membrane of an azurophil granule, a primary lysosomal granule found in neutrophil granulocytes that contains a wide range of hydrolytic enzymes and is released into the extracellular fluid.

Identifier: GO:0035578
Synonyms: primary granule lumen
Parent terms: is a vacuolar lumen; is a secretory granule lumen; part of azurophil granule
Aspect: cellular component
Evidence codes: ISO sequence orthology; ISS sequence or structural similarity

Genes annotated directly (2):
- Prss57 (serine protease 57): located in, ISS; ISO
- Prtn3 (proteinase 3): located in, ISO
